Organism: Homo sapiens
Source: ChEA3 tissue library, brain
Content: genes co-expressed with the factor in samples of this tissue

Co-expressed genes (300):
ACTN1, FN1, TPM2, CAVIN1, LTBP3, EFEMP2, INHBA, RRBP1, LTBP2, COL1A1, MYH9, COL4A2, COL4A1, COL5A1, PLEC, RTL3, FBN1, PDGFRB, LMO7, TLN1, ITGA11, MYL9, CSPG4, PIEZO1, PRKAA1,
COL5A2, IGFBP7, QSOX1, THBS2, SCARF2, KIFC3, MYOF, MMP14, EHD2, FLNA, EMILIN1, CXCL12, DDR2, LAMB1, THBS1, TIMP2, ACTN4, COL12A1, CPA4, TAGLN, NNMT, VASN, CCDC80, DHRS9, COL6A2,
AC005014.5, FSTL3, ITGB1, ADGRA2, PLXND1, LAMP1, DEPDC1B, FOSL2, NID2, RCN3, P4HB, GLIPR1, LOX, COL1A2, LASP1, ANXA6, GREM1, WDR1, COPZ2, FURIN, LAMC1, JPH2, CEMIP, ZYX, ANXA11,
ANKRD52, CLIC4, GALNT10, FSTL1, LOXL2, MFGE8, FOXC2, NCOR2, C5orf46, ISY1-RAB43, FBLN2, FKBP10, CHPF2, LAMA4, TPM4, MICAL2, FAM20C, NIBAN2, LRP1, VCL, PLOD1, ADAMTS2, MXRA8, TRAM2, COL7A1,
CHPF, MEDAG, CFH, SPEG, AHR, IGFBP4, MYOCD, LGALS1, COL8A2, TGFB1, TBX18, ANPEP, GJD3, KLF2, TRIO, SPARC, PHLDA2, RP11-195B21.3, AC104451.2, GAS6, BMP1, COL16A1, CALR, NBL1, ECM1,
SERPINH1, GBP1, CRIM1, COL5A3, AMIGO2, CTHRC1, SEC61A1, MRC2, CCN1, POSTN, PAPSS2, FNDC1, SH3PXD2A, SLC16A3, PTK7, LOXL1, TAGLN2, LAMB2, PXDN, CDKN2B, RHOC, NID1, NDST1, PLOD2, RP11-277P12.6,
GALNT2, CD248, NUCB1, RFTN1, SLC12A4, ETS1, LIF, ADAMTSL1, STC2, TAP2, GMPS, FLNB, CAV2, OSBPL7, BGN, MAN1B1, TGFBR2, PVR, PNPLA6, INTS1, CAV1, CDC42EP1, ITGAV, GPC1, MSC,
COL6A1, ARFGAP1, MLPH, BCL9L, CACNA1C, SDC4, GATA6, OGFR, PTGER2, IDUA, RP11-958N24.1, PRKCSH, SEC24D, OSMR, TWIST2, MSN, ERGIC1, PLAU, SLC26A1, SYDE1, EHBP1L1, ANKRD20A7P, RP11-350J20.9, TNFRSF12A, CDH11,
CD151, TNFRSF10D, AHNAK, S100A11, ARHGDIA, IL1R1, SHC1, ADAMTS10, SYNJ2, PLAT, GANAB, PTPRJ, GNG12, MYO1C, APCDD1L, ACADVL, RP11-1212A22.1, PYGB, TGFB1I1, HDLBP, DCSTAMP, MXRA5, HEG1, CREB3L1, SERPINE1,
PLXNB2, ADAM15, CD109, FBLN1, CAP1, EIF4G1, PLP2, LAMA2, HSPG2, PPP6R1, SLC7A5, CTSD, MPRIP, PITPNM2, SBNO2, ECE1, NOMO1, SNED1, NFE2L1, CPNE7, ADAM12, COL18A1, ISLR, ARHGEF1, ERRFI1,
SLC4A2, MYO9B, GLIS1, CHD5, DSTN, KIRREL1, TSPO, ARSJ, ZFYVE9, PRDX3, NACC1, SLFN5, ZC3H7B, UBE2Z, ANKRD24, CAPN2, GJB2, TNS1, DNAH1, ZSWIM8, IER3, AP2M1, SGSM2, SSC5D, CTSZ,
ADAM19, LRP10, PDIA3, TSSK5P, CDSN, CAPN1, ADAMTS12, NTN4, PLK2, ATP2B4, NFIX, AGRN, LRRC8B, KDELR3, GALNT5, GRN, ITGB5, FRMD6, NPAS2, SERPINA9, LMF2, INF2, CIZ1, SGSM3, EPB41L2

Transcription factor: ZNF469 (zinc finger protein 469)
